Organism: Homo sapiens
Source: ChIP-Atlas target genes
Method: ChIP-seq peaks within 1 kb of the transcription start site, averaged over public experiments; at most 1,000 genes are listed

Genes ranked by mean peak score (30):
- PHF12 (PHD finger protein 12)
- UNK (unk zinc finger)
- NRF1 (nuclear respiratory factor 1)
- UBB (ubiquitin B)
- PCIF1 (phosphorylated CTD interacting factor 1)
- ZC3H6 (zinc finger CCCH-type containing 6)
- H2BC26 (H2B clustered histone 26)
- H2AC25 (H2A clustered histone 25)
- RBM14-RBM4 (RBM14-RBM4 readthrough)
- RBM14 (RNA binding motif protein 14)
- GSTA4 (glutathione S-transferase alpha 4)
- YWHAE (tyrosine 3-monooxygenase/tryptophan 5-monooxygenase activation protein epsilon)
- MBD6 (methyl-CpG binding domain protein 6)
- SPEN (spen family transcriptional repressor)
- RPS29 (ribosomal protein S29)
- E2F3 (E2F transcription factor 3)
- H3C15 (H3 clustered histone 15)
- H3C14 (H3 clustered histone 14)
- GABPB1 (GA binding protein transcription factor subunit beta 1)
- CNOT4 (CCR4-NOT transcription complex subunit 4)
- TTC9C (tetratricopeptide repeat domain 9C)
- SLF2 (SMC5/6 complex localization factor 2)
- HNRNPUL2 (heterogeneous nuclear ribonucleoprotein U like 2)
- NUDCD1 (NudC domain containing 1)
- CRK (CRK proto-oncogene, adaptor protein)
- EBF3 (EBF transcription factor 3)
- SIX5 (SIX homeobox 5)
- FBXL14 (F-box and leucine rich repeat protein 14)
- GGNBP2 (gametogenetin binding protein 2)
- CIC (capicua transcriptional repressor)

Factor: OLA1 (Obg like ATPase 1)
